developmental and epileptic encephalopathy 84
Danio rerio, Alliance of Genome Resources disease annotations

A developmental and epileptic encephalopathy characterized by onset in the first months or years of life of refractory seizures, severely impaired global development, impaired intellectual development, absent speech, and inability to walk that has material basis in homozygous or compound heterozygous mutation in the UGDH gene on chromosome 4p14.

Identifier: DOID:0112219
Synonyms: DEE84; early infantile epileptic encephalopathy 84; EIEE84; Jamuar syndrome; UGDH-RELATED CONDITION
Parent terms: is a early infantile epileptic encephalopathy; is a autosomal recessive disease; is a developmental and epileptic encephalopathy
Evidence codes: IEA electronic annotation

Associated genes (1):
- ugdh (UDP-glucose 6-dehydrogenase): implicated via orthology, IEA based on UGDH (Hsa)
